Organism: Homo sapiens
Source: Enrichr library GeDiPNet 2023
Set type: genes associated with a disease
Resource: http://gedipnet.bicnirrh.res.in/

Genes (31):
- KDM4C (lysine demethylase 4C)
- IDH2 (isocitrate dehydrogenase (NADP(+)) 2)
- BCL6 (BCL6 transcription repressor)
- STAT3 (signal transducer and activator of transcription 3)
- KDM1A (lysine demethylase 1A)
- NBN (nibrin)
- AKT1 (AKT serine/threonine kinase 1)
- MGA (MAX dimerization protein MGA)
- FASLG (Fas ligand)
- FYN (FYN proto-oncogene, Src family tyrosine kinase)
- PRKCD (protein kinase C delta)
- DDX3X (DEAD-box helicase 3 X-linked)
- EP300 (EP300 lysine acetyltransferase)
- ATM (ATM serine/threonine kinase)
- ARID1A (AT-rich interaction domain 1A)
- STAT5B (signal transducer and activator of transcription 5B)
- HRAS (HRas proto-oncogene, GTPase)
- CD58 (CD58 molecule)
- ASXL3 (ASXL transcriptional regulator 3)
- PPARG (peroxisome proliferator activated receptor gamma)
- NECTIN2 (nectin cell adhesion molecule 2)
- B2M (beta-2-microglobulin)
- KMT2D (lysine methyltransferase 2D)
- TP53 (tumor protein p53)
- RASGRP1 (RAS guanyl releasing protein 1)
- CASP10 (caspase 10)
- FAS (Fas cell surface death receptor)
- RHOA (ras homolog family member A)
- DNMT3A (DNA methyltransferase 3 alpha)
- CD28 (CD28 molecule)
- TET2 (tet methylcytosine dioxygenase 2)

Gene set: T-Cell Lymphoma
